Set: neurogenesis
Species: Homo sapiens
Database: Harmonizome dataset GO Biological Process Annotations 2015
Description: Generation of cells within the nervous system. (Gene Ontology, GO_0022008)
Link: http://amigo.geneontology.org/amigo/term/GO:0022008
Set type: biological process

Genes (38):
GRIN2A, SIX4, KIF3A, TGFB2, NR2E1, TCF7, CHAC1, RITA1, TCF7L2, PRDM12, TCF7L1, CDK6, CEP120, EPHB1, CIT, PCSK9, MESP1, CLN5, TACC1, SPOCK1, NEUROD1, ASCL1, KIF17, CDK5RAP2, PRDM13,
ANXA1, SIX1, FABP7, FAT4, DCHS1, TACC2, COQ7, TACC3, OMP, MAPT, WDR62, PRDM16, PRDM6
